microRNA set: GAGCGCC
Species: Homo sapiens
Database: miEAA, miRBase Seed family mature

microRNAs (1):
hsa-miR-339-3p
